Organism: Homo sapiens
Source: TFLink, small- and large-scale evidence (part 1 of 3)

Targets (7701):
CYP4F8, DHX9, PHC1, GLCE, DGKI, SUZ12, TIGD3, CITED2, ASH1L, FXYD3, DISC1, CYP4B1, FASTKD3, ZNF30, FBXO46, APOL3, EPC2, ATF7IP, AGK, SLC2A5, RBBP5, CCNO, PAIP2, DNAH8, EMG1,
ANKHD1, ZNF620, HSD17B4, ZFC3H1, UTP6, LDB1, MAN2C1, CEP135, SFTPA2, ESCO1, ZKSCAN2, VCP, ANKMY2, NUDT2, PI4KA, SCMH1, ADI1, ERG28, LRRK1, FBXL17, CLTA, ERAP2, CDK14, PIGH, DLX1,
EHBP1, MRPL37, ATP6V1D, ZNF197, SLC71A1, SLF1, ZNF296, MBNL1, RBMX, LRRC8A, LAD1, MYBPC1, GOLGA5, CYSRT1, GFM2, PCID2, TMBIM6, TOMM40, OTUB1, CCDC85C, ARL15, SCAMP4, RPS27A, DNAJA4, PLCB4,
LIG4, GHDC, CHD1L, STEAP1, TMEM43, GYS1, CUEDC2, MAF1, ST13, C4orf33, STAT1, GASK1A, CEP68, ARF4, OIP5, IFT122, DCTN2, H1-2, PPARD, MAVS, P4HB, CISD1, FDXR, DNAI1, RP2,
SLC30A9, CATSPERE, NPNT, FZD8, WBP1L, TMEM168, LEPR, ING2, SCAF11, SHC4, EVPL, GFM1, MYL6B, LTBP3, TNK1, BLCAP, TRNT1, DMXL1, PIGP, SLC38A1, FMN1, BABAM2, AP2M1, ZNF830, HAUS2,
ARHGEF26, MAST4, TXNDC16, UBE2D4, SLC25A36, SIAH2, DEGS2, SULT1A1, CCDC117, REXO5, ABCB7, ZNF567, METTL25, EHBP1L1, METTL13, GOLIM4, POC5, ATP5PF, COQ7, MCFD2, ZC3HAV1L, INTS14, KIF13B, MRPL47, ZNF439,
PSCA, MDM2, FBXL18, PCLAF, FRRS1, ISX, C5orf22, TRA2B, TSLIG3A, PHF6, MAD2L1BP, DHFR2, RXRB, SIDT2, NPDC1, EIF4G2, ERBB2, THOC3, ZNF682, ERAL1, ARPC1A, TRPM8, PA2G4, ALG8, ARMC9,
AIP, DNAJA3, MIF, ANAPC16, EVI5, SMIM10L1, COXFA4L2, KANSL1L, ANO8, ADPRH, MED18, EIF4H, FANCG, NSA2, DCDC2, SARNP, ERMP1, COQ3, SPAG1, TPD52, WDR46, ZNF394, TMEM87A, IMMP1L, TRIM4,
FBXL5, RBAK, HYKK, LACC1, TMA16, TEX2, RPS11, MCEE, RPL6, SNX11, TREX1, EFTUD2, ZFHX4, PPP2R5B, GAB1, SPRED1, ELP2, SEC14L1, UBR3, DBT, LRRTM3, SUPT20H, CRADD, GLT8D1, AVPI1,
CCDC38, NUP210L, TMEM140, YIPF5, GLI1, KTI12, PCED1B, NREP, KANSL1, ATAD2B, WDR36, UBE2V1, PFKFB3, SARS2, MFAP1, PIK3C2A, NRXN3, ARHGAP11B, USP33, ZNF691, RAD51B, TMEM125, NTM, ZNF555, WDTC1,
CLK3, CDCA3, RWDD4, EIF2B4, IFT172, ZNF518A, TMEM42, RMP64, BUD13, TATDN3, PTPN4, RAB14, NAB2, PRKAG2, GASK1B, ADH7, SNAPC4, PSMG3, KIFBP, GARNL3, HDDC2, EPRS1, TMEM184A, BCL3, POLR2D,
CARNMT1, CHM, TYW5, TBCCD1, TCEANC2, RASGRP3, COL16A1, THAP4, ZNF709, VPS37B, POLR2C, OCLN, VPS18, CMTR1, BTD, NSMCE1, RPS3A, STIM2, DCUN1D5, CETN3, LRRC28, ZNF611, ARFGAP3, ZNF584, WAC,
S100A13, ARL2-SNX15, PRPF19, ACKR3, KRTCAP2, COX16, GPR37, RNF141, TOP2A, MBNL2, HEATR6, ESPL1, NFIX, CSNK1E, PREPL, ERRFI1, OGFOD1, PLEKHF2, POFUT4, LATS2, EBPL, PNRC2, MCMDC2, ZCCHC4, KANK1,
NELFCD, CDKL3, CNOT10, VIPR1, TBC1D4, ASCC3, ATG4C, ZNF654, RPS8, ZNF627, ABI1, PPP1R12B, SLC39A6, EPC1, SCRN3, MRPS30, RFK, ECE2, RPL36AL, PAH, PRKAB2, AHCYL2, RBM20, ARID2, REST,
AP4M1, ZFP82, AGO3, CFAP57, CCNT1, NEU3, CHLSN, CDKN3, SPSB1, CSNK1G3, TRAPPC13, GRPEL1, ZFP91, GID4, PHF8, BICD1, NIP7, SEC24C, HMOX2, RBM42, IMPDH1, ZNF44, ZNF800, STYK1, RPF1,
MIGA1, SETD5, HINFP, ZNF433, ATP10A, DUSP19, MTX2, EIF1, PTPRM, CCDC9B, CCNJL, SPOPL, PATL2, CERS5, ALDH3B2, PSMC4, XPOT, PIGW, ATOX1, RAG1, RUFY1, GLB1, STT3A, NUP88, SLC35A5,
NFKBIZ, SC5D, ERCC6L2, CPSF2, BCL2, ARRDC3, IMP3, FHDC1, UNC5A, QARS1, APAF1, NPC1, GDI2, MME, PGM1, PYURF, SPRYD3, TMEM25, SSR2, CLK4, LMAN2L, ZNF713, ATP7A, SEPTIN7, NSL1,
UROD, ABHD11, HSBP1, RBCK1, ZNF780B, MID1, ZBTB11, CHD2, COG7, SCGB2A1, PRC1, SAAL1, FOLH1, SMAD3, BUB1, TMEM134, ACP6, CCDC34, PRPF18, SDCBP, TXLNA, NADK2, TUFT1, YLPM1, DHX40,
CLDN7, CNOT6, UTP15, ZFYVE27, PPP2R3C, ATP2B1, ZC3H3, TMEM232, SKP2, TERF1, ZNFX1, THOP1, KCNN2, ZNF274, DNAJB4, SLC25A40, STARD7, ANP32A, SMIM31, GPRIN2, PLEKHA5, GNB4, FAT3, ZNF221, MLLT3,
PPP1R12A, ZMAT2, PRDM2, RBAK-RBAKDN, MAPKAPK5, KCNMB2, SERF2, C1orf105, MTFR1L, SEC61G, DCTN1, ZC3H12C, KCTD7, TMEM63A, S100A11, SCARF2, MEPCE, LURAP1L, NUPR1, NBN, KDM5D, ZNF639, RDH13, LRIG2, OTUD3,
EFNA5, CRELD1, SAXO1, FUNDC2, GNL3L, NAAA, NRL, ZSCAN23, WASF3, PFAS, BRAF, SUGT1, ZNF677, RBM47, IST1, OXA1L, CTNNB1, PXT1, PMVK, YJU2B, LTBP4, DCAF6, OXNAD1, GSS, BPTF,
AP1S2, SORBS2, MAD2L1, MKRN2OS, FASN, GTF2H3, MRPS34, MTIF2, RNF44, DIP2C-AS1, PLSCR4, AOX1, HEBP2, PEF1, PPIB, SNRPB, CYP4V2, PCSK6, PIK3IP1, IRAG2, MET, APH1B, LAPTM4A, ACBD3, MRPS11,
PPM1B, SLIRP, DST, UBAP2, NR4A3, KCTD10, DNMBP, SLC38A6, C12orf57, KRCC1, RNF13, MTG2, MED21, LZTFL1, RBM48, TTC9C, BCCIP, GNPDA2, TSSC4, UBTD1, PPFIBP2, ALCAM, DNTTIP2, CDKN2C, MED20,
ZNF441, WTAP, EED, TNIP1, ARPC4-TTLL3, LYPLAL1, TFB2M, NOP14, SCP2, CFAP68, TMT1A, MED27, MRPL40, PLA2G4E, RPLP2, NBEAL1, IQUB, CSTPP1, PURA, STK38L, GTF3A, IRAK1BP1, DAP3, STRA6, SPICE1,
RNF32, TMEM181, MASTL, GOLPH3L, VPS33B, NBPF1, SDAD1, RAB8B, MTF1, SHISA5, HARS1, ADARB1, YIPF1, GART, ZNF785, SHOC2, ADORA2A, G6PC3, GPR162, TAPBP, MARCHF5, MAP4K3, METTL2B, MBD3, GPNMB,
PGK1, UBXN1, TAOK1, PDE4D, BAD, YIPF4, ZFYVE28, ZNF318, TM9SF3, ZNF227, ITPRID2, COMT, OXCT1, AZI2, WDR4, CHPF2, DFFA, EXT1, FAM89B, LRP2BP, CCDC51, SOD1, ESS2, GPR21, HSD17B11,
NUSAP1, PLPP3, UBA2, RAB27A, RHOA, PEX14, MCF2L2, UNC119, IRAK4, ABCE1, KRIT1, MMADHC, ZFP30, DRC12, RPRM, FAM117A, RPN2, PTGR2, PROSER1, RAC3, CSRNP2, CUL9, GANAB, ALG14, PIK3R1,
DDX41, SMUG1, PUM2, SMNDC1, OSMR, DLST, TMEM41A, SCAI, SREBF1, RPE, ARPC5L, PCBP1, NUP42, SNX21, PGBD4, RNASE12, BSCL2, TET2, GALT, RPS13, ARGLU1, CFAP61, YIF1A, C2CD5, TYW1B,
MPV17L, COX17, ORC5, C22orf39, DPM3, HPS3, BCL2L13, TIMM23B, MRPS12, COIL, GPR158, TMEM259, DNAAF10, ZNF19, TMEM254, FNDC3B, DSEL, CADM1, MSL1, VPS45, ISG20, ZNF793, LRATD1, PKP3, ANKRD23,
SDCCAG8, ERGIC1, TNKS2, SLC5A6, CDK1, CRISP3, NOL6, CCT5, PTGES3, USP19, TFG, PF4, NRDC, CLDN8, MRPS17, WBP2, RFX3, SPOP, CNOT7, AIFM1, NDRG1, RPS16, SPAG17, ELF5, BCAR3,
MPP4, NDUFV2, RBM15, P3H2, GABRB3, COX7C, SAV1, CYP2R1, SMARCD2, ABHD17B, DSTYK, MBD4, RAET1E, BMPR1A, SERBP1, EIF2B5, MAP3K13, SMARCE1, SEC24B, SPECC1L, DNAJC3, DAB2IP, SNRPC, MT-ND4, ARV1,
CDKL4, SERP1, SLC39A7, CEP95, SUPT3H, MEMO1, DARS1, MRPL41, MAPK1, CCDC142, STX17, OSGIN2, DNAJC16, DHRS11, RNFT1, CMTM3, HNRNPH3, RPRD1A, ZNF185, ATAT1, FRMD4B, ZNF462, TCF12, CPVL, ZNF780A,
HIBADH, JOSD2, MYLK, SRR, TMEM170A, COX15, THAP6, MRPS23, PPP1R12C, SCOC, ARHGAP29, MNS1, KLHL27, ANKRD18A, CCNL2, GABBR1, UBE2F-SCLY, TTC7A, MDC1, PRRC2A, PIP5KL1, SCNM1, ZNF547, LRATD2, LRRC4C,
CSDE1, MAN1C1, CDC123, VTI1A, ZNF217, EEPD1, ZNF446, BUD23, TRAF4, PLAT, PNKP, PIWIL4, TNFSF13, DUSP12, RPGRIP1L, PHF23, EEF1B2, MAGI1, NRF1, PSMC5, ANAPC13, NDUFB6, ZNF563, TSKU, MRPL53,
ASPH, KDM2A, NSUN5, SMARCAD1, SLC35A1, SLC35F6, TARBP2, MPV17L2, PYCR2, TTC39C, ROCK2, GHITM, MPHOSPH10, NOBOX, APMAP, FTO, FOXK2, SAMD9, RAD18, C11orf52, PCED1A, DDX39A, PDCD7, ECE1, SPCS3,
DTX3L, NUDT19, EBAG9, CCT3, CHAC2, CPLANE2, GLIPR1L2, MLF2, IFI27L1, ZC2HC1C, ARL13B, NUP43, EI24, GRPEL2, FAM168A, GCLM, EP400P1, DARS2, SLC9A8, FAM216A, CCDC59, BABAM1, FGL2, TMEM154, SEH1L,
CDKN2A, DVL2, ZKSCAN5, MPC2, HIKESHI, CEP78, NCAPG2, IFT81, CDK5RAP1, ADH1C, IQCE, FLT3, EXPH5, SHLD3, CKAP5, TSN, SNORC, FGD4, TUBD1, PDCD10, GLT8D2, ETS1, ELP6, ZNF396, ADGRL2,
FBXO5, AGO4, DRD3, PRR14L, GPN1, CANX, SMAD4, ECPAS, ZBTB10, FOSL2, PPIP5K2, THAP9, IRF9, ANP32E, NDUFV1, ZNF397, DSE, RO60, FYRD1, RFWD3, ERI2, TRIP10, MTHFS, HSF1, ZNF550,
UMODL1, ACAD10, YIPF2, LUZP1, SLC35A4, FMO5, EEF1D, CTDSP1, AGAP3, PARP12, HSP90B1, LAMTOR2, ST6GALNAC1, ENO3, CFAP90, CCSAP, SAXO2, CNOT9, ZNF470, VEGFA, REV1, ARNT, RALGAPA1, SETX, PLIN2,
NR2F2, KNTC1, CORO6, DCAF7, KRT8, DMAP1, H4C1, DAGLB, ZNF736, KRT80, NAMPT, STOML2, TMX3, PEX7, FLAD1, SELENOK, EIF3L, TMEM115, REELD1, DDX31, HSPA1A, UEVLD, ZBTB41, REL, PCMTD1,
PEX26, ZNF189, CCDC12, ARHGAP10, TRAIP, RBM28, COQ2, STMN3, MBIP, CELF6, MLLT10, GFUS, F11R, EIF2S1, PTPN3, CHMP1B, CNOT12, GOLGA7B, MIOS, PKD2L2, DCLRE1A, NRXN2, DNAJC17, TOP1, ATP6V1G2,
LPP, ERICH6, NUDT21, ID4, ANGEL1, ZNF564, SEMA4A, ALKBH2, SP4, RNH1, HELQ, E2F8, ZNF696, PLPBP, KIF26B, ZNF625, CENPW, ANXA11, EPHA1, TNRC6B, NIF3L1, NIPA1, PARPBP, CBX3, PGBD2,
RAD50, LIG3, COQ6, CDS1, TMEM214, GSTK1, CNTD1, RAB17, ULBP1, HDAC2, SH3GLB2, CHPT1, MPV17, MID1IP1, YIPF6, CALU, SCO1, WDR83OS, PPID, ZBTB40, DHDH, RNPC3, MCM2, LYRM2, ALAD,
C8orf34, ETV6, HOXB3, SRSF6, LMTK2, GOLGA1, SLC39A10, PIPOX, KAT5, INTS9, ENPP3, AIF1L, ITPRID1, LFNG, CLCN3, GON4L, QRICH1, FRAS1, TMBIM4, EXOSC4, DHX36, KLHL7, ATP8A1, TXNL1, AKAP9,
CLUL1, LAS1L, KBTBD6, CCDC88C, RPS3, ZNF571, CAPZB, KANSL2, SNRPD3, CDCA7L, ZNF254, ZNF792, TRAPPC3, TSPAN12, SAR1A, EXOG, ZNF513, ZNF354B, SLC37A2, MYSM1, STAU2, TRIM45, VIL1, ZNF100, HECTD1,
PHAX, SAPCD2, RBBP9, EIF3H, USP43, SPAG7, KDM4C, DDX46, IGF1R, SLC35B4, SEPHS1, SLC25A1, CCT2, CERT1, GRAP2, VPS53, TMEM39A, MYCBP, PRPF39, UBAC2, SERPINI1, BAZ1B, COA3, KRAS, INTS1,
CYB5A, TM9SF2, TMEM248, UBR2, NDUFC2, LEMD3, GLMN, CUL2, INVS, NCDN, ACAP2, MRPL52, DNAH5, NELFB, MRAS, MED14, PECR, IKBKG, GATA6, ARID3B, DDX24, NCOA2, HNRNPU, MTF2, USP15,
CFAP276, MAP3K7, RNF139, EPN1, HSD17B6, THOC2, NIPSNAP3B, ACOT8, EXO1, ZSWIM9, WNK1, DAB2, C2, FBXO38, DNAJB12, DNAJC8, TMEM167B, SLC24A4, TMEM210, INTS13, FJX1, SULF1, LPIN3, RPL36, PLA2G7,
MAGI3, TMEM94, CCDC6, RAD9A, MGAT5B, MRPS22, BRD3OS, RPL29, USP36, RNF223, TIMM10B, TNS2, TRMT2A, ZNF614, ELMOD3, NUP37, CKS2, ATP5F1C, CCDC125, UFD1, C19orf25, S100A1, RTN4IP1, RAMAC, NBPF3,
EIF4G1, RADIL, FSAF1, ZNF624, CRYBB2, SHROOM3, NUP160, MAP3K6, EPHB1, THRAP3, SDHAF3, CPNE3, SPAG16, EIF3K, SMC2, DENND4B, EOLA1, VEZT, MTHFD2, ZNF491, TC2N, FANCD2, CCDC137, CFAP91, ATG2A,
LRBA, ASB13, ZFAND4, NUCLEOLIN, ARHGAP1, FDXACB1, CTNNAL1, SCNN1D, SMARCC1, SLC25A25, DENND5B, TP53I13, ABCC10, PPP1R13L, DNAJC28, CDKN1A, PRKDC, OGT, SETD1A, CEP290, TFAP2A, FAM218A, MRPL45, TPR, NEK1,
DSTN, RRM2B, NOAZFP, AKAP10, ARPC2, DPAGT1, LRRFIP2, CASD1, PURB, HNRNPA1, CCDC174, TANGO2, IL23A, TIAM1, IFT70A, HNRNPL, SREK1IP1, ABITRAM, VASP, TMEM177, FAM204A, LDHA, ATP13A2, POLR3B, PTPRK,
PPM1A, PDP1, BCDIN3D, MTMR9, COX5B, NDUFA8, METTL3, ACY1, GTPBP1, MCM5, CCNA2, PRRC2C, TMEM44, TSPO, ZNF300, SCN4B, CHURC1-FNTB, RDH14, FAU, ZNF592, TM9SF1, UBP1, GNB1L, ZNF781, SNU13,
RHOC, PPP2R1B, TMED3, CCNY, SCFD1, RPL37A, LMCD1, PIH1D1, TXNDC9, DPY19L3, STPG1, NDUFA3, MEGF8, ASCC2, SLC25A37, FAT1, NOC3L, DUT, KRT7, H1-3, ITGB2, YIPF7, INTS7, FARSA, TSFM,
RPL23, TGS1, ZNF610, NPL, C19orf47, AIG1, CDKN2B, ST20, MTREX, KIF2C, PYM1, AFG3L2, FRAT1, RCHY1, TMEM33, PYGL, LEO1, PRKAR2A, RPL10, GPR107, CENPA, BTF3L4, PEX16, IFT70B, PDLIM7,
SAMD13, NARF, TCEA1, BDKRB2, PYROXD1, MTSS1, LONRF1, ZBTB16, CENPQ, TUBE1, DPH7, ZNF230, STRIP1, TULP4, MNMIP1, SDHAF2, CCDC93, FRS2, PSMB6, ZBTB14, TAF4, SCGB2B2, THAP11, HEXIM2, COG1,
LRRC47, NIN, KCNAB2, FIZ1, CNDP2, SPIN1, KIAA1191, BIRC6, PREP, CMPK2, PPP1R35, CNIH2, CIPC, PAFAH1B2, HES1, TCP11L2, SKIDA1, CARS2, SASS6, CRCP, HEPACAM2, TRIML1, ZNF791, SWSAP1, CPD,
ENDOG, CCDC138, VAPA, CYB5R5, ROBO3, SLC35F5, CTNNBIP1, COX6C, PTP4A1, RAD54L, VDAC2, SLC9A6, SLC25A45, LACTB, TAPT1, GPX3, SRSF5, DYNLRB2, NOL9, IKZF4, BRSK1, ARFGAP1, WDR82, NVL, WDR37,
TMEM70, RBM6, NAALADL2, CRKL, PNO1, SEC63, BCAT2, LRRC9, WASF1, ZNF33A, ZNF776, AIRIM, WDR70, TPP2, POGK, ZNF408, FAM234A, SECISBP2, PATJ, TTC31, PNP, TBC1D23, TAPBPL, LOC441493, CDON,
S100A10, RABAC1, LIPA, ACHE, NUP93, COXFA4, EIF2AK1, DBF4, LARP1, PRPF31, MORF4L1, PIGO, LANCL1, CLN5, HDAC4, CDK11A, PI4K2A, WNK4, COPG1, SEC61A1, BAIAP2L2, C19orf44, TRIM35, BAZ2A, TMEM238L,
VRK2, GBF1, FXR1, KAZN, GOT2, CFAP210, TTC5, CDKL2, SPR, BKGD, UQCC1, IL33, PLEKHH3, B4GALT4, EFCAB10, ZSCAN32, PRELID3A, STOML1, CDCA8, SF3A3, ANXA6, RELA, ACTR8, PTCD2, CLEC16A,
CPEB4, DCUN1D4, NCAPD2, CREB5, LSM14A, MRPS26, PPCS, EEF1AKMT2, TSHZ2, MRO, THRB, CENPL, FBXO3, RNF14, MIF4GD, CHKA, HAGH, ANAPC10, ZNF721, SPIN4, INKA1, RTL10, KPNA6, ZNF329, RPL4,
PRPF3, KCNK1, NUBPL, KRTAP3-1, FRG1, PIK3R4, PDE7B, WBP2NL, POLR3A, TEX261, LIN52, SETBP1, NDUFA2, NAA16, PRH1, SIRT2, STIM1, PARP14, CCDC90B, CUTC, NET1, THBS1, GFOD2, NDC1, BACH2,
TMEM35B, RRP1B, PGGT1B, CDC40, ALDH3A2, ZNRD2, ZCWPW1, TRPM4, RC3H1, ZNF664, BAK1, ZNF420, NXF1, GMPR2, XRRA1, RIF1, RNF6, FKBP2, SMPD2, SMG6, CENPB, WDR35, PPP1R2, ECT2, DAD1,
KYAT1, USP1, EXOC7, DOP1B, LRR1, ZNF891, TMEM97, RGMB, TSNAX-DISC1, LCLAT1, MFSD1, LUC7L, IL17RC, TMEM141, ZNF585A, COPS5, NIPSNAP2, HSPG2, RAB25, MAGEH1, RPL28, MRPS31, TCP1, ILKAP, HAVCR2,
FKBP9, IFIT3, AJUBA, SIVA1, LSM10, ESF1, SLC30A7, GRAMD1C, PLEKHA6, NDUFS1, ZCCHC10, SH2D4A, LYPD4, STARD6, PRKAA2, FFAR2, KIF1B, UBE2G2, GAS2L3, HARS2, CENATAC, RAB37, TOMM5, ITM2C, ASB9,
CALR3, GTF2F2, ARFGEF1, MANBAL, HUWE1, TIPARP, RTN4, ABCG1, APOL2, ANKRD36, DCTN3, PEX1, RNF10, CDCP1, RALGAPB, ZFYVE16, RPUSD4, COG2, C2CD3, ABL1, VNN2, SLC30A10, NOL12, RAB27B, PLCXD2,
ZFPM2, TRMT112, CDK12, PPM1G, VCPIP1, PDK1, IMPA1, RHBDD1, TOB2, JAG1, BICC1, ZFP14, RAB1A, MTCL2, KNL1, DDX51, POLR3D, SEPSECS, DDX49, CERS4, ZNF10, CCDC82, LDHB, GNA14, MRPS24,
PSMG1, KLK4, SMIM7, MX1, VPS26B, SPTBN1, MGRN1, AFF4, TP53INP2, ADRM1, FBXO4, ZNF20, ZNF219, DAAM1, ADK, SPSB2, SSB, DCAF13, TBK1, AMN1, HOXA9, KIF16B, CLTC, DOCK7, ZNF229,
PLA2G4B, SUPT7L, RPL38, STAM, MED12L, H2BC15, TMUB2, THOC5, DRC9, UNC93B1, FBXO27, PSMD3, OCIAD2, ZSWIM5, FOXRED2, BCHE, HOXA13, PCSK1, ADH5, SRP9, ABHD12, PRDX3, ADAMTS5, GOLGA3, CAMKMT,
SHMT1, TLDC2, DTWD1, ANKRD29, SART1, CFAP45, LOX, BFSP1, PPP1CA, PRR18, FOCAD, ANK3, SOS1, NMRK1, LMBRD1, SLC44A1, ZNF587B, FLOT2, AQP5, ZNF850, COLGALT1, ACADSB, TLR3, GIMAP2, CCDC83,
MAPK4, ACOT9, SLC9A9, USH1C, THUMPD2, WHR1, ARSD, EIF2A, POMP, CCAR2, VMP1, HOXA11, PHF19, ZBTB4, HESX1, PLEKHH1, MACROH2A2, TNPO2, ZNF600, ZNG1C, UTP25, SNRNP25, IPPK, DPCD, GCHFR,
CKAP2, PDK3, DEF6, MRPL19, PCNX2, RPL23A, PPTC7, ZNF878, MMAB, HMG20A, LNPEP, RPN1, PRMT1, ZNF641, ZNF839, GEMIN8, FAM219A, GRIFIN, ZDHHC23, TG, TRMT13, PLEKHG5, KYAT3, RPL36A, LRAT,
SETDB1, ZNF112, MPHOSPH8, TMEM106B, SRSF9, C1D, PIGT, PSMD4, CD276, SLC2A1, NOL10, BPNT2, TBC1D31, ANKRD40, RNF224, SAYSD1, UBB, DGKE, RING1, ABCC4, CMTR2, RIC3, CCDC43, SLC36A4, RPTOR,
CARINH, ALPL, ZSCAN9, CST9, FBXL15, ZAR1L, GUCY1A1, MAGT1, ERLIN2, MRFAP1, EDEM1, FRS3, OVOL1, TMEM120A, POC1A, THSD4, COA5, SLC9B1, C6orf47, ARAP2, HNRNPDL, ARLN, NIPBL, PSMB9, EHF,
DHX15, MAEA, ZNF331, TENT4A, ABCB4, SLC50A1, UGT2B28, GRIN3A, AKAP8, PPM1K, NFKB2, SRFBP1, FLVCR1, TARDBP, SLC9A1, RPUSD2, GPI, JAK2, FBXO11, AP1S3, SETMAR, UTRN, NPHP4, PCLO, CEBPG,
NLGN1, SECISBP2L, UBE2Q1, SNW1, RAB20, VPS11, CTNS, OVOL2, NOP2, CABP4, UFM1, TTLL5, DECR1, MRM3, PSMD5, CPOX, LAMP1, RAB33B, WDR75, MTERF4, PTK2B, FZD1, TNPO3, KIAA2013, CCSER2,
ZNF844, NGLY1, GAA, CLPX, KLKB1, ASNS, SEC11A, BBS9, NOXA1, ZSCAN1, E4F1, LAT2, PACSIN1, POU2F3, COMMD2, COPB2, STAT3, EVC, ARL6, RPL5, RNASEH1, ZBTB34, MRPL1, CORO7, ZNF862,
MTPAP, TAF1A, BRINP2, ELAPOR1, TXNRD1, TACC2, PFN2, BAZ2B, CFL1, CHMP5, USP5, COX18, ARHGEF38, XYLB, PTCD3, TEFM, TMTC2, ERMARD, METTL21A, ISOC2, TNK2, UVRAG, HJURP, CYP27A1, UPK3BL1,
CBLL1, CPE, JMJD6, DDX17, SEL1L2, BRWD3, LGALS3BP, PHC3, PLK2, CREM, CNKSR3, FOXO6, TTBK2, ANKRD37, MRS2, GPM6A, RAB21, CCDC110, ATM, SNX1, TAF15, ZSCAN16, APOM, ZNF770, SRD5A1,
GDAP1, C1GALT1, RAF1, BTN3A3, SMYD5, EBF1, ITFG2, SLFN5, PDE4B, SRSF10, PDIA3, UBA6, DDX55, EXOC3, POLD3, STAMBP, KDM1A, JUNB, EXOC6B, VPS37A, SEC16B, SLC48A1, MYRIP, FGFR1OP2, PEAK1,
WDR55, CPSF7, TRMT10C, FNDC3A, COG5, MYO9B, RAD1, MAP3K11, UGGT2, KRT18, DYNC1I1, HHAT, HMGN3, PPP1R15A, PAFAH1B3, STX6, EXTL2, HIF1A, RIC8B, ZNF69, COA7, NUDT13, BPGM, CTDP1, SYT4,
NGEF, CRYBG2, NFIC, COBLL1, SLC22A23, GCLC, MRPL30, PGC, TEC, NXPE3, OGG1, HBS1L, UBA3, KIZ, CACNB3, TBCEL, GLMP, DIMT1, POLN, HMGXB3, TFPT, NOB1, ATPAF2, AQR, PCDHGA5,
TDRD1, RABGEF1, SLC25A33, RPS7, ZNF622, SIX4, EPHA5, PPP1R3C, CPNE1, FURIN, HMBS, NLRC5, TYK2, PCDH1, HMGB2, ARG2, CDC42SE1, APBB3, FRK, PCGF1, FANCL, LRRC37B, HSD17B14, FRYL, SRCAP,
MCTS1, R3HCC1L, EVA1C, HNRNPUL2-BSCL2, RNF121, PHETA1, HNRNPD, SEMA4B, MIA2, ZMAT3, PCMT1, DNAJC2, PRPH, HOOK1, UBE2D2, PDIK1L, ETFDH, RTEL1-TNFRSF6B, ESR1, FBXL13, GEMIN5, LRRC63, STXBP4, POU6F2, LRRC46,
KITLG, ELOVL1, ATP5MK, SP110, DPH5, TSC2, SMIM13, LRRC27, TOB1, PFDN5, DHX30, ZNF875, PTBP2, SAMSN1, ARMH3, EDEM2, PRAC1, RPS26, CA12, CTU1, ITPRIP, UQCC2, RFC5, RAB5B, RASSF9,
MED24, USP4, MYO1C, MINPP1, NDUFA9, RNF8, ILRUN, DHRS13, SLA, ALB, MUC6, UBOX5, CADPS, CRLS1, CNOT2, CORO1C, POGLUT2, CACNA2D4, TIGAR, BOD1L1, FAM227B, ARHGAP24, CRYBG1, ARMC1, RNF19A,
NAP1L4, DYNC2LI1, GTF3C2, CEP162, MPZL1, VPS4A, AP3S1, ZSCAN30, TRUB2, ADAM10, KPNA1, YDJC, RGL1, PELI1, ZNF805, PAXX, H2AC21, LIMA1, HECTD3, MFSD6, RBBP4, MYG1, CDK8, ZFAND3, CLP1,
ZNF138, LAMTOR3, LEF1, STAM2, LMAN1, RMC1, UFSP2, PSMD7, AAMDC, C1QTNF6, MIEF1, SNX13, HAUS4, FAM43A, MESP1, TINF2, BRCA1, TIGD7, U2AF2, MITD1, SEC23B, HSF2BP, FBXL9P, ENTREP3, GID8,
TAP2, SNRPG, LSG1, AUNIP, MGAT5, RGS9BP, GTF2A2, C5orf47, BRCA2, RASSF7, LAMTOR5, C9orf72, CHMP4B, MGAT1, PNPO, GADD45B, HERC3, SRC, SAR1B, ZNF106, MAN2A2, CEP63, ZBTB7C, CCR5, CCSER1,
CDKAL1, WDR41, SNAPC1, CHP1, SNX3, HERC1, BRK1, PDE11A, ALKBH5, RNASEH2B, IGSF23, VPS35L, GLB1L3, ORC4, SEPTIN2, BTBD8, TPD52L2, ADAM22, RBM14, BBIP1, COL4A4, INAFM1, SGO1, ELP4, ORMDL1,
ZNF502, ZMPSTE24, SNX17, AHCYL1, HSPB6, SNX33, GABPB2, PTPRA, RBM22, COPS3, ENOSF1, UBAP2L, TRAFD1, CAPNS1, PIGU, PDRG1, STK11IP, MTMR12, ZDHHC21, ADGRG7, ERP29, ZNF772, TAS2R14, HERPUD2, RHOD,
MED8, SLC7A7, SHPRH, ATG101, RBM25, TRPV6, UQCRQ, TICRR, RPS5, ZCCHC7, USO1, COQ8A, USP37, TRDMT1, FNBP1, SYF2, RND3, STXBP3, SLC25A35, NKIRAS1, ZBTB20, PROCA1, GMEB1, HACE1, ATP8B4,
WDR11, VPS16, PMPCB, CCNE2, OSBPL5, FTSJ3, VWA5B2, UGT2B4, ZNF235, ZNF14, CALM2, ZRSR2, NDUFAF6, STK36, PDGFRB, TRHDE, RRAGB, GTF3C6, RPS10, GTF2I, SNX12, PSD4, TRAPPC6A, MAP3K9, IKBIP,
KLF4, DSC2, FUT4, TUT7, RABL3, STK3, LNP1, VPS39, BLM, AGL, ARFGEF2, SLC9B2, VPS52, GPX1, HADHB, MYO1B, CYP51A1, SP3, BICRA, GLP2R, PEX2, BBOF1, KPTN, WIF1, GNAS,
DHPS, DNAJC14, CCNG2, ARL5A, LYPLA2, ZNF337, BCL2L1, GPR160, UBXN4, OXSR1, THAP7, DNAJB11, TUBGCP5, PTGFR, ANKMY1, FAM13C, MUC15, RIMS1, HIF1AN, TCAIM, TSPAN1, MTG1, TDP2, UBE2S, CUL3,
DOP1A, SCAMP2, ZNF347, MACROD1, LUC7L2, WDR18, DYNC2H1, MED29, SLC25A46, SMG9, CSE1L, CNOT11, MYOT, TMEM128, EEA1, CDK5R1, RAP2A, ATP5IF1, ZC3HAV1, RCL1, GIGYF2, ATMIN, NEK8, C2orf69, DMXL2,
ZNF574, FEM1B, ADPRM, GHRHR, CCDC15, IQCB1, SELENOI, DPH6, PKN2, PXYLP1, ZBTB35, ANKRD13A, ALG10, CDC5L, BTBD1, SRSF1, TMEFF2, HPN, IP6K2, GEMIN6, SOAT1, NOL8, RBM45, HSH2D, RAB3GAP2,
MICAL2, ANAPC2, NFE2L2, ABHD13, ZNF143, ANKRA2, BBS10, LSM7, MTRFR, PIGA, ZNF625-ZNF20, ELK3, NAF1, HGSNAT, ANXA10, C9orf152, THAP3, MALSU1, SETD2, ZNF264, ZNF549, PAK6, PTAR1, EYA3, HAUS8,
DDIT3, ZGRF1, IRF7, KLRK1, LRRC36, MIS18BP1, QTRT2, POFUT3, EXOC5, TRPM7, ITGB8, ALPK1, C11orf68, GCC1, DHTKD1, APLP2, CKB, CDK5RAP2, ATF3, SETDB2, NMRAL1, CIC, NUP188, BUB1B, NOSTRIN,
SNAI1, DBNL, STMP1, DNAJC1, OFD1, MON2, FKBP7, MRPL46, SLC37A3, HRCT1, SEC23IP, PARP2, PGRMC2, SLC25A18, ARMH1, MRPS16, FBXO45, RRAGC, INIP, TMEM209, RAB35, DLL1, ZHX1, RPL15, LRP3,
TRIM23, RPS14, NKAP, SELENOH, KDSR, PPP4R2, CXXC1, IREB2, RPL26L1, TXNDC15, CWC15, ALDH4A1, SENP5, ZNF26, ARPC3, PASK, KCTD9, SNAP23, RPAP3, SKP1, TRIM14, PLA2G6, UBQLN4, APBB2, SPTLC1,
GIPC2, RHBDD2, ARID1A, KMT2B, SMIM14, COX20, SLC1A4, HM13, TSTD2, FBF1, DCTN6, TPRG1, NGDN, XPO6, C9orf85, USHBP1, ACP2, CYP20A1, NADK, ZCRB1, AKAP3, DNAH14, LMNTD2, DNASE1, RTN3,
CFAP69, PTRH2, NEO1, POLR2H, C14orf93, GOLGB1, ACTN1, CYB5D2, GARIN5A, CDIPT, MAP2K6, PHF21B, FAM107A, RPS6KA2, SF3B5, PRR4, SCAMP1, PPHLN1, HPS4, TOP6BL, THADA, RICTOR, CRIP2, KLHL25, SH3BP2

Transcription factor: ASCL2 (achaete-scute family bHLH transcription factor 2)
